Organism: Canis lupus familiaris
Source: Gene Ontology annotations
Aspect: biological process
Evidence codes: IEA electronic annotation

Genes annotated directly (1):
- CD22 (CD22 molecule): involved in, IEA

Further genes annotated to more specific terms (1):
- PARP3 (poly(ADP-ribose) polymerase family member 3)

GO term: negative regulation of immunoglobulin production
Any process that stops, prevents, or reduces the frequency, rate, or extent of immunoglobulin production.
Identifier: GO:0002638
Synonyms: down regulation of immunoglobulin production; down-regulation of immunoglobulin production; downregulation of immunoglobulin production
Parent terms: is a regulation of immunoglobulin production; is a negative regulation of production of molecular mediator of immune response
Regulates: negatively regulates immunoglobulin production
Child terms with annotated genes: negative regulation of isotype switching (1)
